Organism: Danio rerio
Source: Alliance of Genome Resources disease annotations
Evidence codes: IEA electronic annotation

Associated genes (1):
- sugct (succinyl-CoA:glutarate-CoA transferase): implicated via orthology, IEA based on SUGCT (Hsa), Sugct (Mmu)

Disease: glutaric acidemia type 3
A peroxisomal disease characterized by isolated accumulation of glutaric acid in the absence of other clinical phenotype that has material basis in homozygous or compound heterozygous mutation in the SUGCT gene on chromosome 7p14.1.
Identifier: DOID:0112246
Synonyms: GA3; GA III; glutaric aciduria 3; Glutaric Aciduria III; glutaric aciduria type 3; Glutaryl-CoA Oxidase Deficiency
Parent terms: is a autosomal recessive disease; is a Glutaric Aciduria; is a peroxisomal disease
